Relations of Homo sapiens NOC3L in curated interaction databases, through Pathway Commons

NOC3L interacts with ABT1 (BioGRID) [PMID 33961781]; ADARB1 (BioGRID) [PMID 33961781]; ANLN (BioGRID) [PMID 31586073]; ANOS1 (BioGRID) [PMID 33961781]; APEX1 (BioGRID) [PMID 34079125]; APOBEC3C (BioGRID) [PMID 33961781]; ARL4D (BioGRID) [PMID 35844135]; ATF2 (BIND) [PMID 15546613]; AURKAIP1 (IntAct/BioGRID) [PMID 29568061]; BRD7 (BioGRID) [PMID 30940648]; BRIX1 (BioGRID) [PMID 26344197]; CCDC137 (BioGRID) [PMID 33961781]; CCDC140 (BioGRID) [PMID 33961781]; CDC14B (IntAct/BioGRID) [PMID 27880917]; CENPA (BioGRID) [PMID 34079125]; CFTR (IntAct) [PMID 36012204]; CHD3 (BioGRID) [PMID 28977666]; CHD4 (BioGRID) [PMID 28977666]; CHMP4C (BioGRID) [PMID 31586073]; CIT (BioGRID) [PMID 31586073]; COX8A (BioGRID) [PMID 34079125]; CTNNB1 (BIND) [PMID 15592430, 15829968]; CUL3 (BioGRID) [PMID 35563538]; DDRGK1 (BioGRID) [PMID 32807901]; DDX21 (BioGRID) [PMID 33961781].
NOC3L interacts with DDX23 (BioGRID) [PMID 34079125]; DDX24 (BioGRID) [PMID 26344197]; DGCR8 (IntAct/BioGRID) [PMID 28514442, 33961781]; DGKZ (BioGRID) [PMID 33961781]; DICER1 (BioGRID) [PMID 24778252]; DLST (IntAct/BioGRID) [PMID 29128334]; DNAJB6 (BioGRID) [PMID 33957083]; DNAJC9 (BioGRID) [PMID 33957083]; DOT1L (BioGRID) [PMID 35850772]; DYNLT1 (BioGRID) [PMID 28718761]; E2F1 (BIND) [PMID 10766737, 11799067]; E2F3 (BIND) [PMID 10766737]; E2F4 (BIND) [PMID 10766737, 11799067, 15525513, 15782160]; EBNA1BP2 (BioGRID) [PMID 26344197]; EIF2AK2 (IntAct/BioGRID) [PMID 21903422, 32707033]; EPHA1 (IntAct/BioGRID) [PMID 35384245]; ESR1 (IntAct/BioGRID) [PMID 31527615]; ESR2 (BioGRID) [PMID 29509190]; ETV3 (IntAct/BioGRID) [PMID 35140242]; EZH2 (BioGRID) [PMID 36517590]; FANCD2 (BioGRID) [PMID 31180492]; FAU (BioGRID) [PMID 33961781]; FBL (BioGRID) [PMID 26344197, 34079125]; FGF13 (BioGRID) [PMID 33961781]; FGF8 (IntAct/BioGRID) [PMID 28514442, 33961781].
NOC3L interacts with FGFBP1 (BioGRID) [PMID 33961781]; FSCN1 (BioGRID) [PMID 31298480]; FZR1 (BioGRID) [PMID 33306668]; GABARAPL2 (IntAct) [PMID 20562859]; GLI4 (BioGRID) [PMID 33961781]; GPATCH4 (IntAct/BioGRID) [PMID 28514442, 33961781]; H1-1 (BioGRID) [PMID 33961781]; H1-2 (BioGRID) [PMID 33961781]; H1-3 (BioGRID) [PMID 33961781]; H1-4 (IntAct/BioGRID) [PMID 28514442, 33961781]; H2AB2 (BioGRID) [PMID 33961781]; H2AB3 (BioGRID) [PMID 33961781]; H2AC11 (BioGRID) [PMID 33961781]; H2AC13 (BioGRID) [PMID 33961781]; H2AC15 (BioGRID) [PMID 33961781]; H2AC16 (BioGRID) [PMID 33961781]; H2AC17 (BioGRID) [PMID 33961781]; H2AC4 (BioGRID) [PMID 27248496]; H2AC8 (BioGRID) [PMID 27248496]; H3C1 (IntAct/BioGRID) [PMID 29568061]; H3C10 (IntAct/BioGRID) [PMID 29568061]; H3C11 (IntAct/BioGRID) [PMID 29568061]; H3C12 (IntAct/BioGRID) [PMID 29568061]; H3C2 (IntAct/BioGRID) [PMID 29568061]; H3C3 (IntAct/BioGRID) [PMID 29568061].
NOC3L interacts with H3C4 (IntAct/BioGRID) [PMID 29568061]; H3C6 (IntAct/BioGRID) [PMID 29568061]; H3C7 (IntAct/BioGRID) [PMID 29568061]; H3C8 (IntAct/BioGRID) [PMID 29568061]; HMGN4 (BioGRID) [PMID 33961781]; HNF4A (BIND) [PMID 14988562]; HNRNPU (IntAct/BioGRID) [PMID 26496610]; HSPA1A (BioGRID) [PMID 32687490]; HSPA1B (BioGRID) [PMID 32687490]; HSPA7 (BioGRID) [PMID 32687490]; HSPA8 (BioGRID) [PMID 32687490]; IFI16 (IntAct/BioGRID) [PMID 25665578, 25693804, 31665637]; ILF3 (BioGRID) [PMID 29395067, 33961781]; IPO5 (BioGRID) [PMID 33961781, 35271311]; JUN (BIND/IntAct) [PMID 15546613, 16007074, 25609649]; KAT5 (BIND) [PMID 15829968]; KIF20A (BioGRID) [PMID 31586073]; KIF23 (BioGRID) [PMID 31586073]; KLF16 (IntAct/BioGRID) [PMID 35140242]; KRR1 (BioGRID) [PMID 33961781]; LHX2 (IntAct/BioGRID) [PMID 35140242]; LIN28A (BioGRID) [PMID 24778252]; LMBR1L (BioGRID) [PMID 31073040]; LYAR (BioGRID) [PMID 33961781]; MACROH2A2 (IntAct/BioGRID) [PMID 28514442, 33961781].
NOC3L interacts with MAGEB10 (IntAct/BioGRID) [PMID 28514442, 33961781]; MAGEB2 (BioGRID) [PMID 33961781]; MAK16 (IntAct/BioGRID) [PMID 28514442, 33961781]; MAST1 (IntAct/BioGRID) [PMID 32707033]; MATK (IntAct/BioGRID) [PMID 30021884]; MBD2 (BIND) [PMID 14633992]; MBD3 (BIND) [PMID 14633992]; MECOM (BioGRID) [PMID 30462309]; MEN1 (BioGRID) [PMID 35850772]; MKI67 (IntAct/BioGRID) [PMID 26949251]; MNDA (IntAct/BioGRID) [PMID 25665578]; MST1R (IntAct/BioGRID) [PMID 35384245]; MTDH (IntAct/BioGRID) [PMID 34591612]; MYBBP1A (BioGRID) [PMID 33961781]; MYC (BioGRID) [PMID 29467282, 30415952, 36424410]; MYCN (BioGRID) [PMID 35013218]; NAA40 (BioGRID) [PMID 33916271]; NEIL1 (BioGRID) [PMID 33961781]; NIFK (BioGRID) [PMID 34079125]; NLE1 (BioGRID) [PMID 37689310]; NOC2L (BioGRID) [PMID 33961781]; NOP2 (BioGRID) [PMID 26344197, 33961781]; NOP56 (BioGRID) [PMID 34079125]; NOP58 (BioGRID) [PMID 26344197]; NPM1 (IntAct/BioGRID) [PMID 26186194, 28514442, 33961781].
NOC3L interacts with NPM3 (BioGRID) [PMID 33961781]; NR2C2 (BioGRID) [PMID 30463901]; NRF1 (BIND) [PMID 15525513]; NTRK1 (BioGRID) [PMID 25921289]; NUP43 (BioGRID) [PMID 26912792, 37689310]; OASL (IntAct/BioGRID) [PMID 30833792]; PARP1 (BioGRID) [PMID 34079125]; PDCD11 (BioGRID) [PMID 33961781]; PDGFB (IntAct/BioGRID) [PMID 28514442, 33961781]; PES1 (IntAct/BioGRID) [PMID 25825154, 26344197, 28514442, 33961781]; PLEKHO1 (IntAct/BioGRID) [PMID 28514442]; PNMA8A (BioGRID) [PMID 33961781]; PNO1 (BioGRID) [PMID 26344197]; POLR1E (BioGRID) [PMID 34079125]; POLR1G (BioGRID) [PMID 34079125]; PPP1R9B (BioGRID) [PMID 34591612]; PRC1 (BioGRID) [PMID 31586073]; PRKRA (BioGRID) [PMID 24778252, 33961781]; PRR11 (BioGRID) [PMID 26186194]; PSKH1 (IntAct/BioGRID) [PMID 32707033]; PSMB10 (BioGRID) [PMID 35271311]; PTPRB (BioGRID) [PMID 33961781]; PUS7 (BioGRID) [PMID 26344197]; RARA (BioGRID) [PMID 26186194, 28514442, 33961781]; RBL2 (BIND) [PMID 15525513].
NOC3L interacts with RBM34 (IntAct/BioGRID) [PMID 28514442, 33961781]; RBM4B (BioGRID) [PMID 33961781]; RC3H1 (BioGRID) [PMID 30209976]; RC3H2 (BioGRID) [PMID 30209976]; REXO4 (BioGRID) [PMID 24981860, 33961781]; RHOJ (BioGRID) [PMID 31871319]; RIGI (BioGRID) [PMID 32513696]; RNF151 (BioGRID) [PMID 33961781]; RNF2 (BioGRID) [PMID 24457600]; RNF4 (BioGRID) [PMID 29180619]; RPL10 (BioGRID) [PMID 33961781]; RPL10A (BioGRID) [PMID 33961781]; RPL11 (BioGRID) [PMID 33961781]; RPL13 (BioGRID) [PMID 33961781]; RPL13A (BioGRID) [PMID 33961781]; RPL14 (IntAct/BioGRID) [PMID 26186194, 28514442, 33961781]; RPL17 (BioGRID) [PMID 33961781]; RPL18 (IntAct/BioGRID) [PMID 28514442, 33961781]; RPL18A (IntAct/BioGRID) [PMID 28514442, 33961781]; RPL19 (BioGRID) [PMID 33961781]; RPL22 (BioGRID) [PMID 33961781]; RPL23A (BioGRID) [PMID 33961781]; RPL26L1 (BioGRID) [PMID 33961781]; RPL28 (BioGRID) [PMID 33961781]; RPL3 (BioGRID) [PMID 33961781].
NOC3L interacts with RPL31 (BioGRID) [PMID 34079125]; RPL35 (BioGRID) [PMID 33961781]; RPL36 (BioGRID) [PMID 33961781]; RPL37A (IntAct/BioGRID) [PMID 28514442, 33961781]; RPL4 (BioGRID) [PMID 26344197, 33961781]; RPL7A (BioGRID) [PMID 33961781]; RPL7L1 (BioGRID) [PMID 33961781]; RPL8 (BioGRID) [PMID 33961781]; RPLP0 (BioGRID) [PMID 26344197, 33961781]; RPS19 (BioGRID) [PMID 33961781]; RPS24 (BioGRID) [PMID 34079125]; RPS6 (IntAct/BioGRID) [PMID 29568061, 33961781, 34079125]; RPS8 (BioGRID) [PMID 33961781]; RRP12 (BioGRID) [PMID 26344197]; RRP1B (IntAct) [PMID 20926688]; RRP8 (BioGRID) [PMID 33961781]; RRS1 (BioGRID) [PMID 33961781]; RUVBL2 (BIND) [PMID 15829968]; SERPINB13 (BIND) [PMID 15829968]; SIRT6 (BioGRID) [PMID 34244565]; SIRT7 (BioGRID) [PMID 22586326]; SNIP1 (BioGRID) [PMID 30404004]; SNRNP40 (BioGRID) [PMID 37689310]; SOX15 (IntAct/BioGRID) [PMID 35140242]; SOX2 (IntAct/BioGRID) [PMID 35140242].
NOC3L interacts with SRP14 (BioGRID) [PMID 33961781]; SRP72 (BioGRID) [PMID 26344197]; SRPK2 (IntAct/BioGRID) [PMID 32707033, 33961781]; SRPK3 (IntAct/BioGRID) [PMID 23602568, 33961781]; SRSF1 (BioGRID) [PMID 33961781]; SRSF4 (BioGRID) [PMID 33961781]; SRSF5 (BioGRID) [PMID 33961781]; SRSF6 (BioGRID) [PMID 33961781]; STAU1 (BioGRID) [PMID 30948266]; SURF6 (BioGRID) [PMID 33961781]; TAF1 (BIND) [PMID 15988478]; TARBP2 (BioGRID) [PMID 24778252]; TBL3 (BioGRID) [PMID 26344197]; TCOF1 (IntAct/BioGRID) [PMID 30021884]; TIPARP (BioGRID) [PMID 35439318]; TNFRSF1B (BioGRID) [PMID 33961781]; TP53 (BioGRID) [PMID 32807901]; TP63 (BIND) [PMID 15944736]; TRIM67 (BioGRID) [PMID 36215168]; USP39 (IntAct/BioGRID) [PMID 19615732]; WDR12 (BioGRID) [PMID 26344197]; WDR46 (BioGRID) [PMID 28514442, 33961781]; WDR55 (IntAct/BioGRID) [PMID 28514442, 33961781]; ZBTB2 (BioGRID) [PMID 33301849]; ZC3H10 (BioGRID) [PMID 33961781].
NOC3L interacts with ZC3H18 (BioGRID) [PMID 29298432]; ZNF2 (IntAct/BioGRID) [PMID 28514442, 33961781]; ZNF330 (BioGRID) [PMID 34079125]; ZNF346 (BioGRID) [PMID 33961781]; ZNF48 (BioGRID) [PMID 33961781]; ZNF622 (BioGRID) [PMID 24778252]; ZNF668 (BioGRID) [PMID 33961781]; ZNF71 (BioGRID) [PMID 33961781]; ZNF746 (BioGRID) [PMID 25315684].